autosomal recessive distal hereditary motor neuronopathy 6
Homo sapiens, Rat Genome Database disease ontology annotations

An autosomal recessive distal hereditary motor neuronopathy characterized by onset of distal muscle weakness in early infancy and that has material basis in homozygous mutation in the REEP1 gene on chromosome 2p11.

Identifier: DOID:0081425
Synonyms: distal hereditary motor neuropathy, autosomal recessive 6; distal spinal muscular atrophy, autosomal recessive, 6; Distal Spinal Muscular Atrophy Type 6; DSMA6; HMNR6
Parent terms: is a autosomal recessive distal hereditary motor neuronopathy
Evidence codes: IAGP association of genotype and phenotype

Genes annotated directly (1):
- REEP1 (receptor accessory protein 1): IAGP from OMIM; IAGP from ClinVar PMID:25741868
